Organism: Homo sapiens
Source: Enrichr library PFOCR Pathways 2023
Set type: genes read from a pathway figure of a published paper
Resource: https://pfocr.wikipathways.org/

Genes (20):
ATF4, BAX, BID, CASP3, CASP7, EBP, FAS, IL6R, INS, INS2, INSR, IRS2, ITCH, JUN, LEP, SOCS3, TNF, TRAF2, UNKL, XBP1

Set: PMC6478618 F2
Study: PMC6478618
